Oryx leucoryx: curated Gene Ontology annotations
Source: UniProt-GOA
Evidence codes: ISS sequence or structural similarity

mitochondrial inner membrane (cellular component, GO:0005743)
- MT-CYB (Cytochrome b): located in, ISS
